# Splat_363, allen brain

Organism: Homo sapiens
Source: Human Reference Atlas ASCT+B tables
Organ: allen brain
References: Siletti, Kimberly et al. 2022. "Transcriptomic diversity of cell types across the adult human brain." bioRxiv. https://doi.org/10.1101/2022.10.12.511898; https://doi.org/10.1101/2022.10.12.511898

Gene markers (3):
- EBF2 (EBF transcription factor 2)
- NR2F2-AS1 (NR2F2 antisense RNA 1)
- ST8SIA6 (ST8 alpha-N-acetyl-neuraminide alpha-2,8-sialyltransferase 6)

Located in: gray matter of forebrain
